microRNA: gga-miR-1680-3p
Species: Gallus gallus
Database: miRDB v6.0
Method: targets predicted by MirTarget, scored from 50 to 100; a score above 80 is most likely real

Predicted targets, score 80 to 90 (1):
- RP9 (retinitis pigmentosa 9 (autosomal dominant))
